# negative regulation of G1 to G0 transition

Organism: Homo sapiens
Source: Gene Ontology annotations
Aspect: biological process
Evidence codes: IDA direct assay; IMP mutant phenotype

Any process that stops, prevents or reduces the frequency, rate or extent of G1 to G0 transition.

Genes annotated directly (1):
- TP53 (tumor protein p53): involved in, IDA PMID:15314173; IMP (part of cellular response to glucose starvation) PMID:21471221

Identifier: GO:1903451
Synonyms: down regulation of establishment of cell quiescence; down regulation of G1 to G0 transition; down regulation of G1/G0 transition; down-regulation of establishment of cell quiescence; down-regulation of G1 to G0 transition; down-regulation of G1/G0 transition
Parent terms: is a negative regulation of cell cycle process; is a regulation of G1 to G0 transition
Regulates: negatively regulates G1 to G0 transition
